Set: GOBP_POSITIVE_REGULATION_OF_SKELETAL_MUSCLE_FIBER_DEVELOPMENT
Species: Homo sapiens
Database: MSigDB 2026.2.Hs, GO biological process
Description: positive regulation of skeletal muscle fiber development
Exact source: GO:0048743

Members (7):
MYF6, ACTN3, MYOG, MYF5, MYOD1, SHOX2, LMOD3
